# BIOCARTA_BCR_PATHWAY

Organism: Mus musculus
Source: MSigDB 2026.2.Mm, BioCarta pathways

BCR Signaling Pathway. Significant progress has been made towards delineation of the intrinsic molecular processes that regulate B lymphocyte immune function. Recent observations have provided a clearer picture of the interactive signaling pathways that emanate from the mature B cell antigen receptor (BCR) complex and the different precursor complexes that are expressed during development. Studies have also revealed that the net functional response to a given antigenic challenge is affected by the combined action of BCR-dependent signaling pathways, as well as those originating from various coreceptors expressed by B cells (e.g. CD19, CD22, FcgRIIb and PIR-B). It is now well established that reversible tyrosine phosphorylation plays an important role in regulating B cell biology. In particular, binding of antigen to the BCR promotes the activation of several protein tyrosine kinases (PTK) that, in conjunction with protein tyrosine phosphatases (PTP), alter the homeostasis of reversible tyrosine phosphorylation in the resting B cell. The net effect is a transient increase in protein tyrosine phosphorylation that facilitates the phosphotyrosine dependent formation of effector protein complexes, promotes targeting of effector proteins to specific microenvironments within the B cell and initiates the catalytic activation of downstream effector proteins. Studies have demonstrated that Src family PTKs are activated initially and serve to phosphorylate CD79a and CD79b thereby creating phosphotyrosine motifs that recruit downstream signaling proteins. In particular, phosphorylation of the BCR complex leads to the recruitment and activation of the PTK Syk, which in turn promotes phosphorylation of PLCg, Shc and Vav. Additionally, the Tec family member Btk is recruited to the plasma membrane where it is involved in activation of PLCg. Initiation of B lymphocyte activation is dependent on the tyrosine phosphorylation-dependent formation of multi-molecular effector protein complexes that activate downstream signaling pathways. The formation of such complexes was initially hypothesized to occur primarily via effector protein binding to the BCR complex itself. However, recent studies have demonstrated that productive signaling via the BCR is in fact dependent on tyrosine phosphorylation of one or more adapter proteins that play a crucial role in recruitment and organization of effector proteins at the plasma membrane. The SLP-65/BLNK adapter protein has recently been shown to play a crucial role in recruitment and activation of key signal transducing effector proteins in the B cell. After the BCR has been engaged by antigen and the activation response has been initiated, numerous second messengers and intermediate signal transducing proteins are activated. These include the production of lipid second messengers by phosphatidylinositol 3-kinase, and the PLC-dependent hydrolysis of phosphatidylinositol 4,5-bisphosphate to yield diacylglycerol and 1,4,5-inositoltrisphosphate (IP3). DAG is important for activation of PKC whereas IP3 promote release of calcium from the endoplasmic reticulum and the subsequent influx Ca2+ from the extracellular space. Numerous intermediate signaling proteins are also activated including the Ras and Rap1, which are small molecular weight GTPases and these ultimately lead to the activation of MAP kinases including Erk, JNK and p38. The net effect of second messenger production and activation of intermediate signaling proteins is the concerted regulation of several transcription factors that mediate gene transcription in the B cell.

Members (31):
- Btk (Bruton agammaglobulinemia tyrosine kinase)
- Calm1 (calmodulin 1)
- Calm3 (calmodulin 3)
- Cd79a (CD79A antigen (immunoglobulin-associated alpha))
- Cd79b (CD79B antigen)
- Elk1 (ETS transcription factor ELK1)
- Fos (Fos proto-oncogene, AP-1 transcription factor subunit)
- Grb2 (growth factor receptor bound protein 2)
- Hras (Hras proto-oncogene, GTPase)
- Jun (Jun proto-oncogene, AP-1 transcription factor subunit)
- Lyn (Lyn proto-oncogene, Src family tyrosine kinase)
- Map2k1 (mitogen-activated protein kinase kinase 1)
- Map3k1 (mitogen-activated protein kinase kinase kinase 1)
- Mapk14 (mitogen-activated protein kinase 14)
- Mapk3 (mitogen-activated protein kinase 3)
- Mapk8 (mitogen-activated protein kinase 8)
- Nfatc1 (nuclear factor of activated T cells, cytoplasmic, calcineurin dependent 1)
- Nfatc2 (nuclear factor of activated T cells, cytoplasmic, calcineurin dependent 2)
- Nfatc3 (nuclear factor of activated T cells, cytoplasmic, calcineurin dependent 3)
- Nfatc4 (nuclear factor of activated T cells, cytoplasmic, calcineurin dependent 4)
- Plcg1 (phospholipase C, gamma 1)
- Ppp3ca (protein phosphatase 3, catalytic subunit, alpha isoform)
- Ppp3cb (protein phosphatase 3, catalytic subunit, beta isoform)
- Ppp3cc (protein phosphatase 3, catalytic subunit, gamma isoform)
- Prkca (protein kinase C, alpha)
- Prkcb (protein kinase C, beta)
- Raf1 (Raf1 proto-oncogene, serine/threonine kinase)
- Shc1 (src homology 2 domain-containing transforming protein C1)
- Sos1 (SOS Ras/Rac guanine nucleotide exchange factor 1)
- Syk (spleen tyrosine kinase)
- Vav1 (vav guanine nucleotide exchange factor 1)
